# 3'-5' exonuclease activity

Organism: Candidozyma auris
Source: Gene Ontology annotations
Aspect: molecular function
Evidence codes: IEA electronic annotation

Catalysis of the hydrolysis of ester linkages within nucleic acids by removing nucleotide residues from the 3' end.

Genes annotated directly (2):
- CJI97_003948: enables, IEA
- B9J08_003876: enables, IEA

Further genes annotated to more specific terms (3):
B9J08_000933, B9J08_005411, B9J08_002888

Identifier: GO:0008408
Synonyms: 3'-5'-exonuclease activity
Parent terms: is a exonuclease activity
Child terms with annotated genes: 3'-5'-RNA exonuclease activity (2); 3'-5'-DNA exonuclease activity (1)
